# mitotic telomere maintenance via semi-conservative replication

Organism: Canis lupus familiaris
Source: Gene Ontology annotations
Aspect: biological process
Evidence codes: IEA electronic annotation

Any telomere maintenance via semi-conservative replication that is involved in mitotic cell cycle.

Genes annotated directly (2):
- DNA2 (DNA replication helicase/nuclease 2): involved in, IEA
- PCNA (proliferating cell nuclear antigen): involved in, IEA

Identifier: GO:1902990
Parent terms: is a telomere maintenance via semi-conservative replication; is a mitotic cell cycle process
